RRP36
Homo sapiens, Harmonizome dataset Pathway Commons Protein-Protein Interactions

ribosomal RNA processing 36 homolog (S. cerevisiae). RRP36 functions at an early stage in the processing of 35S preribosomal RNA into the mature 18S species (Gerus et al., 2010 [PubMed 20038530]).[supplied by OMIM, Jul 2010] (NCBI Entrez Gene Database, 88745)

Link: http://www.ncbi.nlm.nih.gov/gene/88745
Set type: interacting protein
Association: protein-protein associations from low-throughput or high-throughput protein-protein interaction data
Measurement: association by data aggregation

Genes (118):
HSPB1, H1-4, CCNT1, TMTC2, HERC1, FAM110B, BACH1, TAF15, MYBBP1A, TCF20, OGT, CSNK1E, RBM14, NARF, CAMSAP2, GSK3B, EIF4G2, ARHGEF2, SF3B2, SUGP2, CAMSAP3, PCMTD2, RBM4, IQCB1, CSNK1D,
NOL8, CELF1, HNRNPUL1, TENT4A, PHF5A, TEX15, CCDC77, HNRNPH1, CELF2, CDC42EP1, PPIH, STIP1, APC, SRRM1, CROCC, CTNNB1, GRIA4, YWHAH, SF3A1, DIAPH3, TMEM33, UNC45A, VPS33B, RALY, MATR3,
MSH6, SACS, CDK17, HNRNPF, OTUD4, XRCC6, ENKD1, PUM1, FRG1, UPF1, ELAVL1, TARDBP, PTBP2, CDC14A, TRIM33, AIMP2, ADGRV1, PRPF3, PLEC, DYNLL2, LARS1, BANF1, CSNK1A1, HIRA, SUPT16H,
SCN3A, RNPC3, FLII, VIPAS39, PDCD7, PTBP1, XRCC5, KLHL40, PIMREG, HSD17B4, ZMAT5, RB1CC1, SETX, PTBP3, HMMR, SACK1H, ERI2, CTNNA1, GIPC1, XIRP1, HSPA1B, CLASP2, FYTTD1, SNRNP48, SACK1D,
PUF60, AXIN1, MAGOH, ARHGEF17, MYH2, MAP2, XPC, PCM1, BBS9, IQGAP3, LAGE3, TRIM21, HSP90AA1, SF3B1, HLTF, UBC, LRRFIP2, RBMS1
